GO term: N-acylethanolamine metabolic process
Species: Mus musculus
Database: Gene Ontology annotations
Description: The chemical reactions and pathways involving N-acylethanolamines. An N-acylethanolamine is an ethanolamine substituted at nitrogen by an acyl group.
Identifier: GO:0070291
Synonyms: N-acylethanolamine metabolism; NAE metabolic process; NAE metabolism
Parent terms: is a primary alcohol metabolic process
Aspect: biological process
Evidence codes: IBA biological aspect of ancestor; IDA direct assay; IEA electronic annotation; IMP mutant phenotype; ISO sequence orthology; ISS sequence or structural similarity

Genes annotated directly (6):
- Abhd4 (abhydrolase domain containing 4): acts upstream of or within, IDA PMID:16818490
- Gde1 (glycerophosphodiester phosphodiesterase 1): acts upstream of or within, IDA PMID:25596343 | involved in, IMP PMID:21801852; IBA
- Gdpd1 (glycerophosphodiester phosphodiesterase domain containing 1): acts upstream of or within, IDA PMID:25596343; ISO PMID:25596343 | involved in, IMP PMID:27637550; IBA; IEA; ISO
- Gdpd3 (glycerophosphodiester phosphodiesterase domain containing 3): involved in, IMP PMID:27637550; IEA; ISO
- Naaa (N-acylethanolamine acid amidase): involved in, ISS; ISO
- Napepld (N-acyl phosphatidylethanolamine phospholipase D): acts upstream of or within, IDA PMID:14634025; IMP PMID:16818490 | involved in, IBA
